Organism: Xenopus tropicalis
Source: Gene Ontology annotations
Aspect: cellular component
Evidence codes: IBA biological aspect of ancestor

Genes annotated directly: is active in, IBA (12):
aurka, aurkb, birc5, birc5l, cdca8, cdca9, mapre1, mapre2, mapre3, racgap1, racgap1.2, unc119

Further genes annotated to more specific terms (4):
- incenp (inner centromere protein)
- map10 (microtubule associated protein 10)
- prc1 (protein regulator of cytokinesis 1)
- prc1.2 (protein regulator of cytokinesis 1, gene 2)

GO term: spindle midzone
The area in the center of the spindle where the spindle microtubules from opposite poles overlap.
Identifier: GO:0051233
Synonyms: central spindle; spindle equator
Parent terms: is a cellular anatomical structure; part of spindle
Child terms with annotated genes: mitotic spindle midzone (3); meiotic spindle midzone (1)
